GOCC_TRANSLOCON_COMPLEX
Homo sapiens, MSigDB 2026.2.Hs, GO cellular component

translocon complex

Exact source: GO:0071256

Members (9):
SEC61G, ARL6IP1, SSR2, SSR4, SSR1, SSR3, SEC61B, SEC61A1, SEC61A2
